Organism: Arabidopsis thaliana
Source: Gene Ontology annotations
Aspect: biological process
Evidence codes: IMP mutant phenotype

Genes annotated directly (1):
- UF3GT (UDP-glucose:flavonoid 3-o-glucosyltransferase): acts upstream of or within, IMP PMID:21899608

GO term: cyanidin 3-O-glucoside metabolic process
The chemical reactions and pathways involving cyanidin 3-O-beta-D-glucoside.
Identifier: GO:1901038
Synonyms: cyanidin 3-O-beta-D-glucoside metabolic process; cyanidin 3-O-beta-D-glucoside metabolism
Parent terms: is a flavonoid metabolic process; is a glycoside metabolic process
